Organism: Macaca mulatta
Source: Gene Ontology annotations
Aspect: cellular component
Evidence codes: IBA biological aspect of ancestor; IEA electronic annotation

Genes annotated directly (1):
- BABAM2 (BRISC and BRCA1 A complex member 2): part of, IEA; IBA

Genes annotated directly: part of, IEA (5):
- BARD1 (BRCA1 associated RING domain 1)
- BRCA1 (BRCA1 DNA repair associated)
- BRCA2 (BRCA2 DNA repair associated)
- BRCC3 (BRCA1/BRCA2-containing complex subunit 3)
- RAD51 (RAD51 recombinase)

Further genes annotated to more specific terms (38):
- ANAPC11 (anaphase promoting complex subunit 11)
- COMMD3 (COMM domain containing 3)
- BMI1 (BMI1 proto-oncogene, polycomb ring finger)
- CBX7 (chromobox 7)
- RNF2 (ring finger protein 2)
- FZR1 (fizzy and cell division cycle 20 related 1)
- PCGF6 (polycomb group ring finger 6)
- CDC20B (cell division cycle 20B)
- ANAPC15 (anaphase promoting complex subunit 15)
- CBX8 (chromobox 8)
- CDC20 (cell division cycle 20)
- CBX6 (chromobox 6)
- PHC1 (polyhomeotic homolog 1)
- ANAPC16 (anaphase promoting complex subunit 16)
- ANAPC7 (anaphase promoting complex subunit 7)
- CDC26 (cell division cycle 26)
- LAMTOR1 (late endosomal/lysosomal adaptor, MAPK and MTOR activator 1)
- ANAPC5 (anaphase promoting complex subunit 5)
- ANAPC1 (anaphase promoting complex subunit 1)
- PHC2 (polyhomeotic homolog 2)
- ANAPC10 (anaphase promoting complex subunit 10)
- ANAPC4 (anaphase promoting complex subunit 4)
- MAD2L2 (mitotic arrest deficient 2 like 2)
- ANAPC13 (anaphase promoting complex subunit 13)
- PCGF2 (polycomb group ring finger 2)
- BCOR (BCL6 corepressor)
- SAMD7 (sterile alpha motif domain containing 7)
- CBX4 (chromobox 4)
- RING1 (ring finger protein 1)
- CDC16 (cell division cycle 16)
- CDC23 (cell division cycle 23)
- UBE2S (ubiquitin conjugating enzyme E2 S)
- PHC3 (polyhomeotic homolog 3)
- CDC27 (cell division cycle 27)
- ANAPC2 (anaphase promoting complex subunit 2)
- A0A5F8A153
- PCGF1 (polycomb group ring finger 1)
- CBX2 (chromobox 2)

GO term: nuclear ubiquitin ligase complex
A ubiquitin ligase complex found in the nucleus.
Identifier: GO:0000152
Parent terms: is a ubiquitin ligase complex; is a nuclear protein-containing complex
Child terms with annotated genes: anaphase-promoting complex (21); BRCA1-BARD1 complex (2); PRC1 complex (16); BCOR complex (1)
